Organism: Homo sapiens
Source: Probes & Drugs

Targets (4):
- SLC6A3 (solute carrier family 6 member 3): cellular pActivity 6.58
- HTR1A (5-hydroxytryptamine receptor 1A): cellular pActivity 7.27
- SLC6A4 (solute carrier family 6 member 4): cellular pActivity 6.01
- SLC6A2 (solute carrier family 6 member 2): cellular pActivity 7.65

Compound: PD181634
